Transcription factor: ZNF407 (zinc finger protein 407)
Species: Homo sapiens
Database: ChEA3 tissue library, liver
Content: genes co-expressed with the factor in samples of this tissue

Co-expressed genes (300):
TAS2R30, VPS13C, TAS2R18P, TIGD1, BIRC6, SHPRH, VPS13B, FRYL, ZNF460, BMP2KL, ZNF236, PSMD10P1, RAPGEF6, RP11-420A21.1, REV3L, TNRC6B, CLASP2, MYCBP2, VPS13D, USP34, NF1, DDHD1, KDM5A, SPG11, LRRTM2,
AC003989.4, SETD2, ARID2, WDR7, RP11-216N14.7, OMG, DMXL1, RP11-677N16.1, SMG1P4, ALMS1, RP11-288K12.1, TAS2R15P, DDI2, RP4-814D15.1, MDN1, LRBA, CEP192, APOL4, RP11-393I2.2, PRR14L, PCM1, AFG2A, KNOP1P2, APC, ATM,
ATAD2B, SMAD2, TAS2R50, RP11-311B14.1, INTU, UNC80, TBC1D32, AL023806.1, ARID1B, TAS2R64P, FAM228B, CDC42BPA, DICER1, UBR1, KMT2C, POU5F2, ZNF471, KIAA0825, RICTOR, RP11-17E4.1, EPG5, DDX18P5, RPS3P2, ZNF37BP, RELCH,
PEAK1, NIPBL, ATP6V1G1P6, XRN1, TYRO3P, CCDC144BP, RP11-176H8.1, FNIP1, FCF1P5, HERC1, RP11-506H20.2, LCLAT1, RP11-631M6.3, POMK, ZNF562, AGO3, RP1-37M3.8, MGA, ZNF451, FRK, GPATCH2L, RANBP2, KIAA1328, USP37, TAS2R19,
RP11-635N19.2, BTF3P12, TBCK, NOPCHAP1, CTD-2381F24.1, MMS22L, TMEM182, PPIP5K2, ASH1L, RP11-95J11.1, RP1-76C18.1, SF3A3P1, RTTN, TTC21B, SETX, WDFY3, UBR5, RP11-631M21.7, RP11-571F15.2, NBEAL1, MBD5, RLIMP1, TRIP12, BLTP1, FGF13,
FER, RNF169, AC010240.2, MED13L, LCOR, RP11-254B13.4, TAS2R46, MED13, USP32, ZBTB37, POU2F1, SMCHD1, AC092881.1, ZZZ3, RP11-797J4.1, USP9X, RP11-453N18.1, UBR2, ATP9B, ZNF850, RC3H1, HSPD1P11, CTC-287O8.1, TET2, AC079807.3,
ADAMTSL3, CLDN20, RAB11FIP1P1, NSD1, RP11-397P13.6, SYCP1, ANKRD36, ERCC6L2, SZT2, USP24, RP11-484L7.2, RP11-473O4.1, TAS2R63P, PDS5A, KANSL1, RP11-1060J15.3, CYB5R5, ZNF207, RP11-767L7.1, PHF3, NPAP1, GGNBP1, XPO4, RIF1, SMG1P3,
ERVW-1, CYB5R4, ZBED6, PIGFP2, RP11-474L11.5, ZNF37A, AC104978.1, HERC2, ADAM32, RALGAPA1, HACE1, STK33, HECTD4, PUS7L, KMT2A, BDP1, GIGYF2, PDS5B, CHD9, AQR, INTS6, PHC3, RLIM, ZNF292, AP004289.2,
RBM15, EP300, ZNF519, GADL1, SLF2, EBLN2, CSPG4P12, RPS29P22, RP11-455G16.1, RP11-9J18.1, PCNX4, PSME4, POFUT3, MTR, MTCO3P19, DENND4A, HIPK1, RPL35AP23, NCOA3, BRCA2, CEP97, BOD1L1, GS1-115G20.2, NUP153, CTD-2339M3.1,
DUTP7, RP11-203I2.2, MCM9, AC008072.1, PIK3C3, FNTAP2, PHB1P2, USP33, RPAP2, SPEN, SPATA31G1, RP11-177N22.2, AURKAP1, ZNF106, NANOGP5, PBRM1, TRPM7, SCAF8, TRIM33, RPL26P35, RP11-188C12.2, CNOT1, SMG1P5, CHD1, AP4E1,
CLASP1, ZNF264, ATP6V0A2, RP11-10L12.2, RP11-445J14.1, ZFYVE26, HMGB1P23, RP11-157K17.5, CTD-2554C21.2, ATXN3, RP11-451F14.1, UBR3, GOLGB1, REST, AGO2, YBX1P3, ZSCAN30, RP11-1174L13.2, RP11-712B9.6, NHLRC2, ANKRD36C, DDX3P1, RYKP1, NOL9, ZNF678,
CCDC122, ERVFRD-1, AC019070.1, RP11-15J10.8, NPAT, ANKRD17, VCPIP1, HELB, MAPK6P3, NDUFA8P1, LATS1, RPL7P11, CEP350, CCDC169, RP11-767N6.2, PHIP, SMG1P1, SMG1, RALGAPA1P1, ASCC3, EIF2S2P5, SFT2D2, AFF1, CPSF2, MED23
